Phenotype: Punctate keratitis
Species: Homo sapiens
Database: Human Phenotype Ontology gene annotations
Description: A type of keratitis characterized by inflammation in pinpoint areas of the corneal epithelium.
Identifier: HP:0011859
Parent terms: is a Keratitis

Genes with this phenotype in their diseases (6):
- ATP2A2 (ATPase sarcoplasmic/endoplasmic reticulum Ca2+ transporting 2): Darier disease (ORPHA:218, occasional)
- EPCAM (epithelial cell adhesion molecule): Congenital tufting enteropathy (ORPHA:92050, very rare)
- GJB2 (gap junction protein beta 2): KID syndrome (ORPHA:477, frequent); ichthyosis, hystrix-like, with hearing loss (OMIM:602540)
- GJB6 (gap junction protein beta 6): KID syndrome (ORPHA:477, frequent)
- NLRP1 (NLR family pyrin domain containing 1): autoinflammation with arthritis and dyskeratosis (OMIM:617388, 1/3)
- PLEC (plectin): epidermolysis bullosa simplex 5B, with muscular dystrophy (OMIM:226670)
